Organism: Homo sapiens
Source: Probes & Drugs

Targets (4):
- CAVIN4 (caveolae associated protein 4): covalent
- MURB: covalent
- MURD: covalent
- MURE: covalent

Compound: PD138927
